Organism: Homo sapiens
Source: HGNC gene groups

Members (1):
- MELK (maternal embryonic leucine zipper kinase)

Gene group: MELK family kinases (MELK)
References: PMID:14976552.
Identifier: HGNC group 2137
Parent terms: subgroup of CAMK-like family
